Organism: Homo sapiens
Source: Enrichr library DisGeNET
Set type: genes associated with a disease
Resource: https://www.disgenet.org

Genes (9):
APOE COMT CRHR2 DRD4 MAPK14 NEXMIF OPRM1 PDYN SLC6A4

Gene set: Dysphoric mood
